Organism: Caenorhabditis elegans
Source: Gene Ontology annotations
Aspect: molecular function
Evidence codes: IBA biological aspect of ancestor; IDA direct assay; IEA electronic annotation; ISS sequence or structural similarity

Genes annotated directly (6):
- ile-1 (L-type lectin-like domain-containing protein): enables, ISS
- lrp-1 (Low-density lipoprotein receptor-related protein): enables, IEA
- sft-4 (Surfeit locus protein 4 homolog): enables, IDA PMID:29643117
- cni-1 (Protein cornichon homolog 1): enables, IBA
- tmed-1 (GOLD domain-containing protein): enables, ISS
- amn-1 (Protein amnionless): enables, IBA

Further genes annotated to more specific terms (10):
- scav-5
- Y64G10A.7 (Multiple epidermal growth factor-like domains protein 6)
- scav-4
- scav-1
- scav-6
- ced-1 (Cell death abnormality protein 1)
- R11G1.1 (EGF-like domain-containing protein)
- scav-3 (Sensory neuron membrane protein 2)
- rme-2 (EGF-like domain-containing protein)
- scav-2

GO term: cargo receptor activity
Binding specifically to a substance (cargo) to deliver it to a transport vesicle. Cargo receptors span membranes (for instance the plasma membrane or the endoplasmic reticulum membrane), binding simultaneously to cargo molecules and coat adaptors, to efficiently recruit the cargo molecules to nascent vesicles.
Identifier: GO:0038024
Parent terms: is a molecular_function
Child terms with annotated genes: scavenger receptor activity (8); lipoprotein particle receptor activity (3)
